protein activity: decreased (acetate)
Saccharomyces cerevisiae S288C, Saccharomyces Genome Database phenotype annotations

Parent terms: is a protein activity: decreased

Genes whose perturbation gives this phenotype (1):
- CRD1 (cardiolipin synthase): null, classical genetics, nonfermentable carbon source, 45% decrease PMID:27941023
